Organism: Gallus gallus
Source: Gene Ontology annotations
Aspect: molecular function
Evidence codes: IEA electronic annotation

Genes annotated directly (1):
- GAL (galanin and GMAP prepropeptide): enables, IEA

GO term: type 3 galanin receptor binding
Binding to a type 3 galanin receptor.
Identifier: GO:0031766
Parent terms: is a galanin receptor binding
